GO term: cell proliferation in forebrain
Species: Rattus norvegicus
Database: Gene Ontology annotations
Description: The creation of greater cell numbers in the forebrain due to cell division of progenitor cells.
Identifier: GO:0021846
Parent terms: is a neural precursor cell proliferation; part of forebrain development
Child terms with annotated genes: neuroblast division in subventricular zone (4); forebrain ventricular zone progenitor cell division (6); subpallium cell proliferation in forebrain (2); pallium cell proliferation in forebrain (1); interkinetic nuclear migration (10)
Aspect: biological process
Evidence codes: IEA electronic annotation; IEP expression pattern; IMP mutant phenotype; ISO sequence orthology

Genes annotated directly (2):
- Ngf (nerve growth factor): involved in, IMP PMID:29409115
- Rrm1 (ribonucleotide reductase catalytic subunit M1): involved in, IEP PMID:12834878

Genes annotated directly: acts upstream of or within, ISO (8):
Arx, Emx2, Fabp7, Fgf8, Hmga2, Lhx5, Ncor2, Zeb2

Genes annotated directly: involved in, IEA; ISO (4):
- Disc1 (DISC1 scaffold protein)
- Kif14 (kinesin family member 14)
- Wnt7a (Wnt family member 7A)
- Wnt3a (Wnt family member 3A)

Genes annotated directly: involved in, ISO (5):
Nfib, Six3, Wnt7b, Nfix, Dixdc1

Further genes annotated to more specific terms (22):
Numb, Fgfr2, Gabrb3, Tacc1, Numbl, Fgfr1, Cep120, Kif1a, Tacc2, Pou3f2, Igf2bp1, Pou3f3, Dct, Dock7, Tacc3, Pax6, Hook3, Akna, Hhex, Pcm1, Ckap2l, Gli3
